Organism: Homo sapiens
Source: Enrichr library Orphanet Augmented 2021
Set type: genes associated with a disease
Resource: http://www.orphadata.org/

Genes (101):
AK2, FKBPL, SNRNP40, DCPS, ALKBH1, FASTKD3, TOE1, SMG8, EFTUD2, USP39, RFC2, POC5, NCAPD2, RFX5, DDX23, DSN1, CSTF2, OXSM, HNRNPF, BUD13, MCMBP, NUDT5, FTSJ3, POLA2, DHX16,
POLE3, PRPF4, WDR53, NEMP1, CPSF3, ZKSCAN4, TCF19, WRAP53, NR2C2AP, CDC23, PA2G4, RPA2, SEC23B, AATF, UBR7, XRCC6, RFWD3, DUS2, HAUS4, ASF1B, PRIM1, PPP1CA, MCM3, PCNA, HARS2,
INTS14, EIF3D, BORA, KARS1, SLC71A2, METTL13, STIP1, NUP188, ACTL6A, DDX28, LMNB1, HMGN2, PGM2, CCT8, DCLRE1B, MGME1, CNOT11, SUV39H1, MRM2, PPIH, CDC123, LRR1, RCC1, SF3A3, INTS9,
HNRNPK, RFC5, DARS2, MRPL16, MTA2, PRMT5, ZW10, SMARCD2, NSUN2, MTFR2, NIF3L1, CLP1, UTP18, UTP14A, KIF22, IMMT, SLC25A5, NOP2, MRPL9, PRELID3B, GLE1, COPS3, SLBP, CAPZA1, DAP3,
CHCHD4

Gene list: Arthrogryposis-anterior horn cell disease syndrome ORPHA:53696
